Organism: Aspergillus nidulans FGSC A4
Source: Gene Ontology annotations
Aspect: biological process
Evidence codes: IBA biological aspect of ancestor

Genes annotated directly (1):
- ayg1 (heptaketide hydrolyase ayg1): involved in, IBA

GO term: melanin biosynthetic process
The chemical reactions and pathways resulting in the formation of melanins, pigments largely of animal origin. High molecular weight polymers of indole quinone, they are irregular polymeric structures and are divided into three groups: allomelanins in the plant kingdom and eumelanins and phaeomelanins in the animal kingdom.
Identifier: GO:0042438
Synonyms: melanin anabolism; melanin biosynthesis; melanin formation; melanin synthesis
Parent terms: is a melanin metabolic process; is a secondary metabolite biosynthetic process; is a pigment biosynthetic process; is a phenol-containing compound biosynthetic process
